Organism: Caenorhabditis elegans
Source: Gene Ontology annotations
Aspect: biological process
Evidence codes: IGI genetic interaction; IMP mutant phenotype

Genes annotated directly (8):
- cbp-1 (Protein cbp-1): involved in, IMP PMID:24811939
- gale-1 (UDP-glucose 4-epimerase): involved in, IMP PMID:25298520
- let-2 (Collagen alpha-2(IV) chain): involved in, IGI with mig-17 PMID:19104038
- let-607 (CREB-H transcription factor homolog let-607): involved in, IMP PMID:24811939
- mig-17 (Metalloprotease mig-17): involved in, IMP PMID:17491590; IGI with let-2 PMID:19104038; IMP PMID:19104038
- pat-2 (Integrin alpha pat-2): involved in, IMP PMID:17606640
- pat-3 (Integrin beta pat-3): involved in, IMP PMID:18297732
- sqv-7 (UDP-sugar transporter sqv-7): involved in, IMP PMID:25298520

Further genes annotated to more specific terms (17):
rig-6, hlh-12, ced-10, blmp-1, mom-5, ina-1, mig-39, ced-12, bar-1, ced-6, vab-3, gsk-3, hlh-2, ced-1, ced-2, ced-7, egl-20

GO term: regulation of distal tip cell migration
Any process that modulates the frequency, rate or extent of distal tip cell migration.
Identifier: GO:1903354
Parent terms: is a regulation of cell migration
Regulates: regulates distal tip cell migration
Child terms with annotated genes: negative regulation of distal tip cell migration (3); positive regulation of distal tip cell migration (14)
